Organism: Homo sapiens
Source: Gene Ontology annotations
Aspect: biological process
Further genes annotated only to more specific terms: 581
Evidence codes: IBA biological aspect of ancestor; IDA direct assay; IEA electronic annotation; IMP mutant phenotype; ISS sequence or structural similarity; NAS non-traceable author statement

Genes annotated directly (8):
- BCL10 (BCL10 immune signaling adaptor): involved in, IDA PMID:10400625
- GSDME (gasdermin E): involved in, IMP PMID:26236191; IEA
- HTRA1 (HtrA serine peptidase 1): involved in, IBA
- HTRA2 (HtrA serine peptidase 2): involved in, IBA
- HTRA4 (HtrA serine peptidase 4): involved in, IBA
- PKM (pyruvate kinase M1/2): involved in, IDA PMID:17308100
- RNF130 (ring finger protein 130): involved in, IBA; ISS PMID:13679316
- TOP1 (DNA topoisomerase I): involved in, NAS PMID:17172417

Genes annotated directly: involved in, IEA (9):
- BCL2 (BCL2 apoptosis regulator)
- BCL2L1 (BCL2 like 1)
- CAPN3 (calpain 3)
- MCL1 (MCL1 apoptosis regulator, BCL2 family member)
- PJVK (pejvakin)
- PPIF (peptidylprolyl isomerase F)
- PRICKLE1 (prickle planar cell polarity protein 1)
- STK17B (serine/threonine kinase 17b)
- TRAF2 (TNF receptor associated factor 2)

GO term: programmed cell death
A process which begins when a cell receives an internal or external signal and activates a series of biochemical events (signaling pathway). The process ends with the death of the cell.
Identifier: GO:0012501
Parent terms: is a cell death
Child terms with annotated genes: apoptotic process (550); programmed cell death involved in cell development (2); autophagic cell death (5); cornification (14); programmed necrotic cell death (20); programmed cell death in response to reactive oxygen species (5); ferroptosis (3); granzyme-mediated programmed cell death signaling pathway (17); pyroptotic cell death (5); mitochondrial outer membrane permeabilization involved in programmed cell death (13)
